abnormal prechordal plate morphology
Mus musculus, Mouse Genome Informatics, Mammalian Phenotype annotations of single-gene genotypes

any structural anomaly of the horseshoe-shaped thickening of the endoderm at the cranial (rostral) end of the primitive streak formed by the involution of Spemann's organizer cells which, together with the notochord, induces the formation of the neural plate from the overlying ectodermal cells and contributes mesodermal type cells to the surrounding tissue

Identifier: MP:0004387
Synonyms: abnormal prochordal plate morphology
Parent terms: is a abnormal embryonic tissue morphology
Child terms with annotated genes: absent prechordal plate (4)

Genes whose perturbation gives this phenotype (6):
- Hira (histone cell cycle regulator): Hira<tm1Pjs>/Hira<tm1Pjs> PMID:11884616
- Lias (lipoic acid synthetase): Lias<nehe>/Lias<nehe> PMID:20450902
- Nodal (nodal growth differentiation factor): Nodal<tm1Mku>/Nodal<tm1.1Mku> PMID:11311163
- Ovol2 (ovo like zinc finger 2): Ovol2<tm1Xdai>/Ovol2<tm1Xdai> PMID:16423343
- T (brachyury, T-box transcription factor T): T<Wis>/T<Wis> PMID:8293872
- Zic2 (zinc finger protein of the cerebellum 2): Zic2<Ku>/Zic2<Ku> PMID:18617531

Further genes annotated to more specific terms (3):
Cnbp Cripto Ssbp3
